Bile secretion
Mus musculus, miEAA, KEGG mature

microRNAs (92):
mmu-miR-410-3p, mmu-miR-3100-3p, mmu-miR-187-3p, mmu-miR-1198-5p, mmu-miR-15a-5p, mmu-miR-669g, mmu-miR-3085-3p, mmu-miR-1894-3p, mmu-miR-1971, mmu-miR-764-5p, mmu-miR-34b-5p, mmu-miR-466i-5p, mmu-miR-301b-3p, mmu-miR-26a-5p, mmu-miR-466a-5p, mmu-miR-1894-5p, mmu-miR-297c-5p, mmu-miR-3098-3p, mmu-miR-7b-5p, mmu-miR-297b-3p, mmu-miR-3470b, mmu-miR-3090-3p, mmu-miR-344e-3p, mmu-miR-467g, mmu-miR-883a-5p,
mmu-miR-182-5p, mmu-miR-466e-3p, mmu-miR-30a-5p, mmu-miR-3064-5p, mmu-miR-470-5p, mmu-miR-124-3p, mmu-miR-1905, mmu-miR-324-3p, mmu-miR-1981-5p, mmu-miR-377-3p, mmu-miR-133a-3p, mmu-miR-763, mmu-miR-683, mmu-miR-223-3p, mmu-miR-1187, mmu-miR-542-3p, mmu-miR-362-3p, mmu-miR-466i-3p, mmu-miR-1897-5p, mmu-miR-466e-5p, mmu-miR-466a-3p, mmu-miR-344d-3p, mmu-miR-297a-5p, mmu-miR-149-5p, mmu-miR-143-3p,
mmu-miR-802-5p, mmu-miR-19b-3p, mmu-miR-190a-5p, mmu-miR-466f-3p, mmu-miR-153-3p, mmu-miR-698-3p, mmu-miR-511-3p, mmu-miR-24-3p, mmu-miR-342-3p, mmu-miR-717, mmu-miR-345-3p, mmu-miR-335-3p, mmu-miR-142a-3p, mmu-miR-425-5p, mmu-miR-3087-3p, mmu-miR-1941-5p, mmu-miR-466l-5p, mmu-miR-669f-3p, mmu-miR-466d-3p, mmu-miR-466l-3p, mmu-miR-541-5p, mmu-miR-712-5p, mmu-miR-466d-5p, mmu-miR-329-3p, mmu-miR-574-3p,
mmu-miR-362-5p, mmu-miR-466k, mmu-miR-466n-3p, mmu-miR-181a-5p, mmu-miR-9-5p, mmu-let-7b-5p, mmu-miR-467f, mmu-miR-3073a-5p, mmu-miR-136-5p, mmu-miR-346-5p, mmu-miR-3059-5p, mmu-miR-3097-3p, mmu-miR-207, mmu-miR-466p-5p, mmu-miR-297b-5p, mmu-miR-3065-5p, mmu-miR-669m-3p
